hypertension
Rattus norvegicus, PTMsigDB

Category: disease-associated sites curated by PhosphoSitePlus

Proteins with sites that go up (2):
- Eef2 (eukaryotic translation elongation factor 2): T57 up; PMID 33191388
- Grin2b (glutamate ionotropic receptor NMDA type subunit 2B): S1303 up; PMID 28972129

Proteins with sites that go down (1):
- Gja1 (gap junction protein, alpha 1): S368 down; PMID 31947691

Proteins with sites that go both ways (1):
- Eef2k (eukaryotic elongation factor-2 kinase): S365 down; S499 up; PMID 33191388
